Organism: Mus musculus
Source: CellMarker 2.0
Tissue: Blood
Condition: Non-small Cell Lung Cancer

Marker genes (2):
- Arg1 (arginase, liver): experiment (PMID 35194016)
- Mrc1 (mannose receptor, C type 1): reported as CD206; experiment (PMID 35194016)

Cell type: M2 macrophage, Blood, Non-small Cell Lung Cancer
Cell Ontology: CL:0000890
Papers: Targeting polarized phenotype of microglia via IL6/JAK2/STAT6 signaling to reduce NSCLC brain metastasis. Signal transduction and targeted therapy 2022 (PMID 35194016)
